GOBP_CELLULAR_RESPONSE_TO_PURINE_CONTAINING_COMPOUND
Mus musculus, MSigDB 2026.2.Mm, GO biological process

cellular response to purine-containing compound

Exact source: GO:0071415

Members (13):
- Ryr2 (ryanodine receptor 2, cardiac)
- Ryr1 (ryanodine receptor 1, skeletal muscle)
- Gstm7 (glutathione S-transferase, mu 7)
- Trpa1 (transient receptor potential cation channel, subfamily A, member 1)
- Slc8a1 (solute carrier family 8 (sodium/calcium exchanger), member 1)
- Ryr3 (ryanodine receptor 3)
- Tmem38a (transmembrane protein 38A)
- P2ry6 (pyrimidinergic receptor P2Y, G-protein coupled, 6)
- Tmem38b (transmembrane protein 38B)
- Selenon (selenoprotein N)
- Cacna1s (calcium channel, voltage-dependent, L type, alpha 1S subunit)
- Casq2 (calsequestrin 2)
- P2ry1 (purinergic receptor P2Y, G-protein coupled 1)
